Gene set: APBB3
Species: Homo sapiens
Database: Enrichr library BioPlex 2017
Set type: proteins that physically interact with the named protein or belong to its complex
Resource: http://bioplex.hms.harvard.edu/

Genes (18):
APLP1, COPS7A, APLP2, COPS2, PSMG3, HGFAC, GPS1, RBM14-RBM4, COPS7B, RHOBTB1, COPS6, RHOBTB2, BLK, COPS4, COPS3, APP, COPS5, UBB
